epithelium development (GO:0060429)
Caenorhabditis elegans, WormEnrichr library GO Biological Process AutoRIF Predicted zscore

Set type: genes predicted for the term from their co-expression with genes already linked to it

Genes (200):
aat-3, aex-3, afd-1, agr-1, ajm-1, alg-1, apa-2, apl-1, asd-2, atf-2, atgp-1, attf-4, B0198.3, bam-2, blmp-1, bug-1, C02B10.3, C06B8.7, C11E4.6, C35E7.4, cam-1, cbp-1, cdh-1, cdh-3, cdh-5,
cdh-9, ceh-20, cfi-1, chd-3, chd-7, chts-1, clc-6, clc-8, clec-78, col-76, col-99, crb-1, cst-2, cutl-28, D2005.6, daf-19, daf-3, ddr-1, ddr-2, dep-1, dex-1, dgn-1, din-1, dip-2, dlg-1,
dpy-17, dpy-21, dys-1, ebax-1, egl-19, egl-30, egl-44, egl-46, ephx-1, exc-7, F07C6.4, F10G8.8, F11D5.1, F14B4.1, F14B8.5, F25F8.1, F26F12.3, F33G12.6, F43B10.1, F46H5.4, F47G4.4, F52G3.1, F53B3.5, F54C8.6, fln-2,
fmi-1, fmil-1, frm-2, frm-5.1, frm-7, ftt-2, gap-2, gck-4, gei-4, gei-8, gid-2, gldi-9, gogo-1, gpb-1, grdn-1, hbl-1, hlb-1, hst-3.2, hum-4, ifa-3, igcm-1, igcm-3, jac-1, jmjd-3.1, K09F5.6,
klc-2, kpc-1, lam-2, ldb-1, let-526, lgl-1, lin-17, lin-59, lrch-1, lron-11, ltd-1, mab-20, madd-2, magi-1, max-1, mig-10, mig-15, mig-38, mig-6, miz-1, myrf-2, nab-1, ncam-1, ncx-3, nlr-1,
noah-1, noah-2, osg-1, pha-4, plx-1, plx-2, ptp-1, ptp-3, ptr-25, ptrn-1, R03H10.2, R09E10.5, rga-2, rga-9, rig-1, rig-3, rpm-1, rrc-1, rsf-1, sax-3, scd-1, sdn-1, sec-16A.2, set-16, set-19,
shn-1, slo-1, sma-1, sma-9, smp-1, snf-1, spc-1, sup-26, sup-37, syd-1, syd-2, syd-9, syg-1, syg-2, T19C4.1, T28D6.4, tag-278, ten-1, tln-1, tmc-2, toca-1, toe-4, tol-1, ttx-1, ttyh-1,
tub-2, unc-33, unc-44, unc-5, unc-53, unc-6, unc-70, unc-73, unc-83, vab-10, vab-3, W01C8.5, W03G11.4, W06H8.6, wdr-62, Y39G10AR.11, Y43F8C.3, Y64G10A.7, Y67D8C.9, Y75B8A.6, zag-1, zfh-2, zfp-1, ZK287.1, zoo-1
